# CUGGCUU

Organism: Mus musculus
Source: miEAA, miRBase Seed family mature

microRNAs (2):
mmu-miR-7688-3p, mmu-miR-7652-3p
